Organism: Homo sapiens
Source: GenCC gene-disease validity submissions

Genes (1):
- AMPD3 (adenosine monophosphate deaminase 3): limited (autosomal recessive, PanelApp Australia) PMID:8004104 PMID:11139257

Disease: erythrocyte AMP deaminase deficiency
Identifier: MONDO:0020734
